Organism: Homo sapiens
Source: ChEA3 tissue library, lung
Content: genes co-expressed with the factor in samples of this tissue

Co-expressed genes (300):
ARHGDIB DAZAP2 IL2RG ARHGEF3 GMFG OSTF1 ARL6IP5 SNX20 ELF1 MAT2B IL16 RAC2 LSP1 ARHGAP25 GIMAP7 CDC42SE2 TAP1 MAPRE2 PIK3CG UBE2L6 GIMAP4 RASSF5 JAK3 ITM2A FYB1
APBB1IP SKAP1 CTSW CD96 LCP1 CLEC2B RCSD1 DENND2D CCL5 MBP FGD3 TREX1 ABI3 EVI2A CD53 IGFLR1 PSMB10 GPR18 B2M LCP2 SLA WIPF1 MFNG SELPLG SASH3
PSMB8 IFITM1 HCLS1 APOBEC3G HLA-B TRBC1 PRKCQ PTPN7 MOB3A NFATC2 P2RY10 HLA-E PRKCH PTK2B LCK CNPY3 DOK2 DEF6 IKZF1 TRAF3IP3 ORAI1 IL2RB FLI1 CD37 SH2D1A
ABI1 TANK RAB33A CD244 RHOH PRKACB ICAM2 GBP2 HLA-A TERF2IP GNGT2 TOX KMT2E PYHIN1 IL27RA FAM78A CRLF3 HCST SP140 CD247 RAB8B PTPN6 HLA-C B3GALT4 CARD16
INPP5D EVI2B ITGB7 BIN2 RNASEK GIMAP1 PTPN22 FGFR1OP2 UCP2 GOLGA7 PTPRC CYFIP2 GAB3 AL078584.1 PLEKHF1 RASAL3 PNRC1 AOAH TMSB4XP4 ADORA2A VSIR LAT FYN RP11-75L1.2 LPXN
DENND1C FASLG CST7 PRKCB N4BP2L1 ARHGAP9 GPSM3 SEPTIN6 RAB27A TIPE2 RP11-61L23.2 TPST2 TNFRSF1B TRBC2 CIDEB NKG7 CD48 ELMO1 KLRK1 CYTH4 RAP1B GNG2 BTG1 ADGRG5 SARAF
ID2 TAPBP ITGB2 STAT5A NHERF1 LY9 GZMB SELENOT PVRIG TRAC CD84 TRIM21 ALOX5AP TMEM71 CCND3 ITGAE CD27 MAP4K1 FERMT3 LEPROTL1 SUSD3 CORO1A CASP1 PIM1 CALHM2
PSTPIP1 SH2D2A CD2 TRAT1 GIMAP5 PIM2 FTH1P22 RP11-705C15.2 ASB2 S1PR4 PTPRCAP CXCR6 JAML GIMAP2 SAMD3 CD52 TRGV9 UBASH3A SLAMF7 CCDC69 APOBEC3C YPEL5 BTN3A1 TMEM35B RASSF1
CD200R1 ARPC2 PRF1 CTD-2021K4.1 GZMH SRGN PLAAT4 IRF1 TBC1D10C CLEC2D IPCEF1 TRGC2 GYPC TMEM50A EOMES CMTM3 FCMR SEPTIN1 ARLN PLAC8 GPR65 IL32 PIK3IP1 ADAM8 ARHGAP30
CARINH CD300A STK4 PPM1M LTB SP110 HBP1 CELF2 CYTIP LAPTM5 SH2D3C TIGIT ACAP1 GIMAP6 LAG3 SPSB3 GPR174 SNAI3 HERPUD2 ITGAL SLA2 EIF1B MYO1G CD3E STK17B
GZMA IRF9 SCML4 GTF2B SIT1 PTGDR TPP1 LPAR5 KCNA3 PAIP2 SIDT1 ISG20 LIMD2 STAT4 PIK3CD CASP3 GIMAP1-GIMAP5 IGHV1OR15-1 RP11-294C11.4 HMGN4 TRGC1 IL10RA ARHGAP45 SHISA5 ARHGAP15
ADIPOR1 SLC9A9 RP11-23J18.1 DCK TXK GBP5 GALM TNFSF14 HSH2D TAGAP ICAM3 AC013264.1 CCL4 IQGAP2 ABCD2 THEMIS GFI1 IL21R BORCS6 STN1 ARID5A TBX21 FNBP1 PPP3CC PSME1

Transcription factor: IRF2 (interferon regulatory factor 2)
